Organism: Mus musculus
Source: Alliance of Genome Resources curated wild-type expression
Aspect: anatomical structure

Genes expressed here (2):
- Vcam1 (vascular cell adhesion molecule 1): (TS28, immunohistochemistry) PMID:16836587
- Lmo4 (LIM domain only 4): (TS28, immunohistochemistry) PMID:15805422

Structure: spleen periarteriolar lymphatic sheath
Identifier: EMAPA:37750
Parent terms: part of spleen white pulp
